microRNA set: mir-3926
Organism: Homo sapiens
Source: miEAA, miRBase Family precursor

microRNAs (2):
hsa-mir-3926-1 hsa-mir-3926-2
